Brain expression cluster 48: Non-specific - Mixed function
Homo sapiens, Human Protein Atlas

Genes (355):
ABCB5, ABCC10, ABRAXAS1, ACER1, ADIPOQ, AGAP5, AGAP6, AGMAT, AKR1B10, AKR1D1, AKR7L, AKT2, ALG14, ALPP, ANKS3, AP1S3, APOF, ARGFX, ARHGAP8, ARID3A, ARL17B, ATAD3B, ATG10, ATG16L2, ATG7,
ATP1B4, ATP8B1, BEND2, BST1, C10orf53, C15orf40, C2CD3, C5AR2, CABIN1, CACNA1F, CAPN11, CCNYL1B, CCR4, CD300E, CD300LD, CDAN1, CDH17, CDK10, CEACAM5, CEP131, CEP89, CFAP97D1, CFD, CHAF1B, CHFR,
CIMIP7, CLEC4C, CLNK, CNR2, COX6B2, CRACR2B, CRX, CT45A5, CTRC, CXCR3, CYB5R4, CYB5R5, CYP1A2, CYP2B6, CYP2C19, DBF4, DEFB105A, DHX34, DIS3L2, DNAJB7, DRC12, DRICH1, E2F8, EEF2K, ELF5,
EME2, ENSG00000258881, ENSG00000259784, ENSG00000268750, ENSG00000283809, ENSG00000285880, ENSG00000286268, EPGN, ERCC6L, EREG, ERN1, ERN2, ERVV-2, ESR2, F2RL3, FAM156B, FAM90A13, FAS, FBXL13, FCN1, FNBP4, FOXM1, FRG2C, FUT6, GARIN1A,
GAS2L3, GCM1, GCNA, GDPGP1, GEMIN2, GHRL, GJD4, GNB3, GNGT1, GP2, GPR35, GPT, GSDMA, GTF3C2, HAVCR1, HCAR1, HES2, HGFAC, HID1, HJURP, HK3, HMGA2, HRH4, IAPP, ICAM4,
IDUA, IKZF3, IL12B, IL19, IL7R, ILDR1, ING5, IQCC, IRGM, ITGA2B, IYD, KCNMB3, KDM5B, KLK2, KNL1, KNTC1, KRT80, KYAT1, KYNU, LAMB4, LDHC, LDLRAD1, LEAP2, LEP, LGALS14,
LIN28A, LRG1, LRRC10, LRRC37A, LRRC74B, LRRC74BNL, LRRC8E, LRRN4CL, LXN, MACC1, MAGEB10, MANSC4, MAP1LC3C, MARVELD3, MC5R, MCM10, MCTS2, MEFV, MIOX, MKNK1, MLXIP, MOGAT3, MPLKIP, MRGPRX3, MRNIP,
MS4A10, MS4A4E, MSANTD5, MTHFR, MTO1, MYL10, MYOCOS, NAIP, NANOGNB, NDUFA3, NECTIN4, NEK2, NLRC3, NOP2, NR1H4, NUGGC, NXF1, OPN1SW, OR10H1, OR10H5, OR10J1, OR10K1, OR2A12, OR4D9, OR4F15,
OR4K13, OR51E2, OR52A1, OR5AU1, OR6C6, OR6J1, OR6K3, OR7A17, OR7D4, OR7G2, OR8B8, OR8D4, OR8H1, ORC1, OTUD6A, P3H3, PABIR3, PAEP, PCDH12, PCDHB1, PDCD7, PDE6A, PDILT, PIGR, PILRB,
PIP5K1A, PLA2G2C, PLA2G2D, PNPLA1, POU2F3, POU5F1, POU5F1B, PPIAL4A, PRAC1, PRAMEF19, PRAMEF26, PROSER3, PROX2, PRR11, PRR14L, PRR23A, PRR23C, PVALEF, RAB19, RAD51, RAD51C, RASEF, RBM14, RD3, RGL4,
RHD, RRM2, RSPO1, SACK1A, SACK1B, SACK1E, SACK1F, SCUBE3, SDR42E2, SEC14L3, SERPINB10, SERPINB12, SFXN2, SHCBP1, SIGLEC6, SIRAL2, SLA2, SLAMF6, SLC15A1, SLC30A2, SLC35E3, SLC35E4, SLC36A2, SLC4A1, SLC52A1,
SLC6A14, SLFNL1, SMCR8, SMIM31, SMYD4, SNED1, SNTN, SPACA7, SPATA21, SPC24, SPDYE6, SPG7, SPIDR, STAC3, STAP2, SULT1A2, SULT1A3, SULT2A1, SUPT20HL2, SWSAP1, SYMPK, TAC4, TARM1, TBC1D3B, TBC1D3C,
TBC1D3L, TBL2, TCF23, TDRD1, TERB1, TGM1, TMEM213, TMEM269, TNFRSF9, TOP3A, TOP3B, TP53AIP1, TP63, TRIM73, TSEN34, TUBGCP6, UBE2C, UCP3, UGT1A7, UPK1A, UQCRHL, UTP6, UTS2R, WDR62, XNDC1N,
ZBTB8A, ZC3H3, ZDHHC11, ZFP42, ZG16, ZIM3, ZNF101, ZNF169, ZNF26, ZNF347, ZNF479, ZNF497, ZNF500, ZNF530, ZNF550, ZNF552, ZNF556, ZNF557, ZNF563, ZNF587, ZNF587B, ZNF66, ZNF675, ZNF696, ZNF7,
ZNF716, ZNF875, ZSCAN4, ZSWIM1, ZYG11A
